Compound: QUINIDINE POLYGALACTURONATE
Species: Homo sapiens
Database: DGIdb

Targets (10):
- SCN1A (sodium voltage-gated channel alpha subunit 1): blocker; ChEMBL
- SCN8A (sodium voltage-gated channel alpha subunit 8): blocker; ChEMBL
- SCN4A (sodium voltage-gated channel alpha subunit 4): blocker; ChEMBL
- SCN7A (sodium voltage-gated channel alpha subunit 7): blocker; ChEMBL
- SCN5A (sodium voltage-gated channel alpha subunit 5): blocker; ChEMBL
- SCN9A (sodium voltage-gated channel alpha subunit 9): blocker; ChEMBL
- SCN2A (sodium voltage-gated channel alpha subunit 2): blocker; ChEMBL
- SCN10A (sodium voltage-gated channel alpha subunit 10): blocker; ChEMBL
- SCN11A (sodium voltage-gated channel alpha subunit 11): blocker; ChEMBL
- SCN3A (sodium voltage-gated channel alpha subunit 3): blocker; ChEMBL
